# GO0050729 positive regulation of inflammatory response

Organism: Homo sapiens
Source: miEAA, miRWalk GO mature

microRNAs (56):
- hsa-miR-324-3p
- hsa-miR-26b-5p
- hsa-miR-375-3p
- hsa-miR-19b-3p
- hsa-miR-221-3p
- hsa-miR-105-5p
- hsa-miR-1-3p
- hsa-miR-30c-5p
- hsa-miR-155-5p
- hsa-let-7e-5p
- hsa-miR-186-5p
- hsa-miR-21-5p
- hsa-miR-16-5p
- hsa-miR-124-3p
- hsa-miR-125b-5p
- hsa-miR-98-5p
- hsa-miR-27b-3p
- hsa-let-7i-5p
- hsa-miR-1229-3p
- hsa-miR-195-5p
- hsa-miR-222-3p
- hsa-miR-802
- hsa-miR-7-5p
- hsa-miR-135a-5p
- hsa-miR-17-3p
- hsa-miR-34a-5p
- hsa-miR-215-5p
- hsa-miR-181a-5p
- hsa-miR-30a-5p
- hsa-miR-203a-3p
- hsa-miR-93-3p
- hsa-miR-484
- hsa-miR-346
- hsa-miR-146a-5p
- hsa-miR-369-5p
- hsa-miR-143-3p
- hsa-miR-335-5p
- hsa-let-7i
- hsa-miR-196a-5p
- hsa-miR-19a-3p
- hsa-miR-138-5p
- hsa-miR-92a-3p
- hsa-miR-23b-3p
- hsa-miR-224-5p
- hsa-miR-99a-5p
- hsa-miR-24-2-5p
- hsa-miR-181c-5p
- hsa-miR-192-5p
- hsa-miR-145-5p
- hsa-miR-301a-3p
- hsa-miR-193b-3p
- hsa-miR-200c-3p
- hsa-miR-204-5p
- hsa-miR-744-3p
- hsa-miR-106b-5p
- hsa-miR-505-3p
